SMARCAL1 (Homo sapiens): relations recorded in curated interaction databases

SMARCAL1 interacts with ANKRD44 (BioGRID) [PMID 33961781]; APEX1 (BioGRID) [PMID 28986522]; AZIN2 (IntAct/BioGRID) [PMID 28514442]; BRD4 (BioGRID) [PMID 32416067]; BTF3 (BioGRID) [PMID 33644029]; CDC5L (BioGRID) [PMID 35831314]; COPA (IntAct/BioGRID) [PMID 24981860]; COPE (IntAct/BioGRID) [PMID 24981860]; DCAF7 (IntAct/BioGRID) [PMID 28514442, 33961781]; DNAJA2 (BioGRID) [PMID 33961781]; EEF1AKMT3 (BioGRID) [PMID 33961781]; EWSR1 (BioGRID) [PMID 35831314]; FKBP5 (BioGRID) [PMID 35271311]; FMO2 (BioGRID) [PMID 22242598]; FTL (BioGRID) [PMID 33961781]; H2BC21 (BioGRID) [PMID 35271311]; HDLBP (BioGRID) [PMID 36244648]; HROB (BioGRID) [PMID 32528060]; INS (BioGRID) [PMID 32457219]; LLGL1 (IntAct/BioGRID) [PMID 24981860]; MKI67 (IntAct/BioGRID) [PMID 26949251]; NHERF2 (BioGRID) [PMID 33961781]; NR3C1 (BioGRID) [PMID 31182584]; NTRK1 (BioGRID) [PMID 25921289]; PIPSL (BioGRID) [PMID 33961781].
SMARCAL1 interacts with PRIMPOL (IntAct/BioGRID) [PMID 24126761]; PRKN (BioGRID) [PMID 35509820]; PRPF19 (BioGRID) [PMID 35831314]; PTGES3 (BioGRID) [PMID 33961781]; RAB12 (BioGRID) [PMID 35831314]; RAF1 (BioGRID) [PMID 36244648]; RBPJ (BioGRID) [PMID 36129980]; RNF146 (IntAct) [PMID 21799911]; RPA1 (IntAct/BioGRID) [PMID 21504906, 24126761, 24332808, 24981860, 26474068, 27723720 and 3 more]; RPA2 (IntAct/BioGRID) [PMID 24126761, 24332808, 24910198, 24981860, 29576527, 32528060]; RPA3 (IntAct/BioGRID) [PMID 24126761, 24332808, 29576527]; RPS27A (BioGRID) [PMID 24981860]; RYBP (IntAct) [PMID 34316702]; SNAI1 (BioGRID) [PMID 29331416]; SNRNP40 (BioGRID) [PMID 37689310]; SULT1A1 (BioGRID) [PMID 22939629]; TEAD2 (IntAct/BioGRID) [PMID 25609649]; TP53 (IntAct) [PMID 22653443]; TRIM67 (BioGRID) [PMID 36215168]; UBA52 (IntAct/BioGRID) [PMID 24981860]; UBB (BioGRID) [PMID 24981860]; UBC (BioGRID) [PMID 24981860]; VIRMA (BioGRID) [PMID 29507755]; YTHDC1 (BioGRID) [PMID 34048709]; ZNRD2 (BioGRID) [PMID 33961781].